Organism: Escherichia coli K-12
Source: Gene Ontology annotations
Aspect: molecular function
Evidence codes: IBA biological aspect of ancestor; IEA electronic annotation

Genes annotated directly (2):
- cpsG: enables, IEA; IBA
- glmM (phosphoglucosamine mutase): enables, IBA

GO term: phosphomannomutase activity
Catalysis of the reaction: alpha-D-mannose 1-phosphate = D-mannose 6-phosphate.
Identifier: GO:0004615
Parent terms: is a intramolecular phosphotransferase activity
